GOBP_REGULATION_OF_CYTOPLASMIC_STRESS_GRANULE_ASSEMBLY
Homo sapiens, MSigDB 2026.2.Hs, GO biological process

regulation of cytoplasmic stress granule assembly

Exact source: GO:0062028

Members (11):
- UBAP2L (ubiquitin associated protein 2 like)
- USP10 (ubiquitin specific peptidase 10)
- ATG5 (autophagy related 5)
- BECN1 (beclin 1)
- CAPRIN1 (cell cycle associated protein 1)
- G3BP2 (G3BP stress granule assembly factor 2)
- STYXL1 (serine/threonine/tyrosine interacting like 1)
- PRKAA2 (protein kinase AMP-activated catalytic subunit alpha 2)
- G3BP1 (G3BP stress granule assembly factor 1)
- IGF2BP1 (insulin like growth factor 2 mRNA binding protein 1)
- PRKAA1 (protein kinase AMP-activated catalytic subunit alpha 1)
